Organism: Caenorhabditis elegans
Source: WormBase phenotype annotations

Genes whose perturbation gives this phenotype (13):
- egl-15 (Myoblast growth factor receptor egl-15;receptor protein-tyrosine kinase): (RNAi) WBPaper00044058
- F22E12.3 (ShKT domain-containing protein): (RNAi) WBPaper00047137
- let-60 (Ras protein let-60): (RNAi) WBPaper00044058
- mig-2 (Ras-related C3 botulinum toxin substrate 1;Signal recognition particle protein): (RNAi) WBPaper00044058
- pop-1 (Protein pop-1): (RNAi) WBPaper00032129
- lin-44 (Abnormal cell lineage protein 44): (RNAi) WBPaper00044058
- chw-1 (CHp/Wrch Rho-like protein homolog): (RNAi) WBPaper00047137
- lin-18 (Inactive tyrosine-protein kinase RYK): (allele) WBPaper00024693; (allele) WBPaper00044058
- mpk-1 (Mitogen-activated protein kinase mpk-1): (RNAi) WBPaper00044058
- mek-2 (Dual specificity mitogen-activated protein kinase kinase mek-2): (RNAi) WBPaper00044058
- lin-17 (Frizzled-4): (allele) WBPaper00024693; (allele) WBPaper00044058
- sem-5 (Sex muscle abnormal protein 5): (allele) WBPaper00044058
- sos-1 (Son of sevenless homolog): (RNAi) WBPaper00044058

Phenotype: posterior reversed vulval lineage
The orientation of the progeny of P7.p mimic those of P5.p and face towards the posterior of the worm, a phenotype referred to as posterior-reversed vulval lineage (P-Rvl).
Identifier: WBPhenotype:0002193
Parent terms: is a vulva cell fate specification variant; is a vulval cell lineage variant
